Organism: Aspergillus nidulans FGSC A4
Source: Gene Ontology annotations
Aspect: cellular component
Evidence codes: IEA electronic annotation

Genes annotated directly (1):
- ANIA_01093 (dynamin-related GTPase MGM1): located in, IEA

GO term: mitochondrial crista
Any of the inward folds of the mitochondrial inner membrane. Their number, extent, and shape differ in mitochondria from different tissues and organisms. They appear to be devices for increasing the surface area of the mitochondrial inner membrane, where the enzymes of electron transport and oxidative phosphorylation are found. Their shape can vary with the respiratory state of the mitochondria.
Identifier: GO:0030061
Synonyms: mitochondrial cristae
Parent terms: is a cellular anatomical structure; part of mitochondrial inner membrane
